NSD2 (Homo sapiens): relations recorded in curated interaction databases

NSD2 interacts with ABT1 (BioGRID) [PMID 33961781]; ADARB1 (BioGRID) [PMID 33961781]; ADNP (BioGRID) [PMID 31248990]; AGO2 (BioGRID) [PMID 26822153]; ALYREF (BioGRID) [PMID 31248990]; ANP32E (BioGRID) [PMID 31248990]; APEX1 (BioGRID) [PMID 28986522, 34079125]; APOA1 (IntAct/BioGRID) [PMID 24981860]; APP (BioGRID) [PMID 21244100, 21832049]; AR (IntAct/BioGRID) [PMID 19481544]; ATRX (BioGRID) [PMID 31248990]; AURKA (BioGRID) [PMID 30013191]; AZGP1 (IntAct/BioGRID) [PMID 24981860]; BAZ1B (BioGRID) [PMID 31248990]; BAZ2A (BioGRID) [PMID 31248990]; BRCA1 (BioGRID) [PMID 32826945]; BRD2 (BioGRID) [PMID 30554943, 31753913]; BRD3 (BioGRID) [PMID 30554943, 31753913]; BRD4 (DIP/BioGRID) [PMID 21555454, 27291650, 30554943, 31239290, 31248990, 31753913 and 1 more]; C11orf58 (BioGRID) [PMID 31248990]; CBX3 (BioGRID) [PMID 31248990, 34079125]; CCDC137 (BioGRID) [PMID 33961781]; CCDC140 (BioGRID) [PMID 33961781]; CCDC71 (BioGRID) [PMID 34780483]; CCDC88C (BioGRID) [PMID 24923560].
NSD2 interacts with CDC14B (IntAct/BioGRID) [PMID 27880917]; CENPA (BioGRID) [PMID 34079125]; CHAMP1 (BioGRID) [PMID 31248990]; CHD4 (BioGRID) [PMID 31248990]; CLU (IntAct/BioGRID) [PMID 24981860]; CNBP (IntAct/BioGRID) [PMID 28514442, 33961781]; COIL (BioGRID) [PMID 34079125]; CP (IntAct/BioGRID) [PMID 24981860]; CPNE4 (IntAct/BioGRID) [PMID 28514442, 33961781]; CREB1 (BioGRID) [PMID 33420361]; CTNNB1 (BioGRID) [PMID 22028615]; DDX20 (BioGRID) [PMID 24923560]; DDX21 (BioGRID) [PMID 33961781]; DDX46 (BioGRID) [PMID 31248990]; DGCR8 (IntAct/BioGRID) [PMID 28514442, 33961781]; DTL (BioGRID) [PMID 26771714]; ENO1 (BioGRID) [PMID 31248990]; EPN2 (BioGRID) [PMID 35271311]; ESR1 (IntAct/BioGRID) [PMID 24101509, 31527615]; ESR2 (BioGRID) [PMID 29509190]; FAU (BioGRID) [PMID 33961781]; FEN1 (BioGRID) [PMID 31248990]; FGA (IntAct/BioGRID) [PMID 24981860]; FGB (IntAct/BioGRID) [PMID 24981860]; FGFBP1 (BioGRID) [PMID 33961781].
NSD2 interacts with FKBP5 (BioGRID) [PMID 35271311]; FLNA (BioGRID) [PMID 31248990]; FMR1 (IntAct) [PMID 31413325]; FTSJ3 (BioGRID) [PMID 31248990]; GATAD2B (BioGRID) [PMID 31248990]; GC (IntAct/BioGRID) [PMID 24981860]; GEMIN4 (BioGRID) [PMID 24923560]; GEMIN5 (BioGRID) [PMID 24923560]; GOLGA3 (BioGRID) [PMID 24923560]; GPATCH4 (IntAct/BioGRID) [PMID 28514442]; GTF2F2 (BioGRID) [PMID 31248990]; GTF2I (BioGRID) [PMID 31248990]; GTPBP4 (BioGRID) [PMID 31248990]; H1-1 (BioGRID) [PMID 33961781]; H1-2 (BioGRID) [PMID 33961781]; H1-4 (IntAct/BioGRID) [PMID 28514442, 33961781]; H1-5 (BioGRID) [PMID 33961781]; H2AC11 (BioGRID) [PMID 31248990]; H2AC13 (BioGRID) [PMID 31248990]; H2AC15 (BioGRID) [PMID 31248990]; H2AC16 (BioGRID) [PMID 31248990]; H2AC17 (BioGRID) [PMID 31248990]; H2AC20 (IntAct/BioGRID) [PMID 24981860]; H2BC10 (BioGRID) [PMID 34079125]; H2BC21 (BioGRID) [PMID 35271311].
NSD2 interacts with H2BC4 (BioGRID) [PMID 34079125]; H2BC6 (BioGRID) [PMID 34079125]; H2BC7 (BioGRID) [PMID 34079125]; H2BC8 (BioGRID) [PMID 34079125]; H3-3A (BioGRID) [PMID 36089195]; H3-3B (BioGRID) [PMID 36089195]; H3-4 (BioGRID) [PMID 20850016, 23269674]; H3C1 (IntAct/BioGRID) [PMID 19481544, 25281560, 25494638, 26912663, 34079125, 34271259 and 1 more]; H3C10 (IntAct/BioGRID) [PMID 19481544, 25281560, 25494638, 26912663, 34079125, 34271259 and 1 more]; H3C11 (IntAct/BioGRID) [PMID 19481544, 25281560, 25494638, 26912663, 34079125, 34271259 and 1 more]; H3C12 (IntAct/BioGRID) [PMID 19481544, 25281560, 25494638, 26912663, 34079125, 34271259 and 1 more]; H3C13 (BioGRID) [PMID 21720545]; H3C14 (BioGRID) [PMID 21720545]; H3C15 (BioGRID) [PMID 21720545]; H3C2 (IntAct/BioGRID) [PMID 19481544, 25281560, 25494638, 26912663, 34079125, 34271259 and 1 more]; H3C3 (IntAct/BioGRID) [PMID 19481544, 25281560, 25494638, 26912663, 34079125, 34271259 and 1 more]; H3C4 (IntAct/BioGRID) [PMID 19481544, 25281560, 25494638, 26912663, 34079125, 34271259 and 1 more]; H3C6 (IntAct/BioGRID) [PMID 19481544, 25281560, 25494638, 26912663, 34079125, 34271259 and 1 more]; H3C7 (IntAct/BioGRID) [PMID 19481544, 25281560, 25494638, 26912663, 34079125, 34271259 and 1 more]; H3C8 (IntAct/BioGRID) [PMID 19481544, 25281560, 25494638, 26912663, 34079125, 34271259 and 1 more]; H4C1 (BioGRID) [PMID 25494638, 30804502, 31248990]; H4C11 (BioGRID) [PMID 25494638, 30804502, 31248990]; H4C12 (BioGRID) [PMID 25494638, 30804502, 31248990]; H4C13 (BioGRID) [PMID 25494638, 30804502, 31248990]; H4C14 (BioGRID) [PMID 25494638, 30804502, 31248990].
NSD2 interacts with H4C15 (BioGRID) [PMID 25494638, 30804502, 31248990]; H4C16 (BioGRID) [PMID 25494638, 30804502, 31248990]; H4C2 (BioGRID) [PMID 25494638, 30804502, 31248990]; H4C3 (BioGRID) [PMID 25494638, 30804502, 31248990]; H4C4 (BioGRID) [PMID 25494638, 30804502, 31248990]; H4C5 (BioGRID) [PMID 25494638, 30804502, 31248990]; H4C6 (BioGRID) [PMID 25494638, 30804502, 31248990]; H4C8 (BioGRID) [PMID 25494638, 30804502, 31248990]; H4C9 (BioGRID) [PMID 25494638, 30804502, 31248990]; HBB (IntAct/BioGRID) [PMID 24981860]; HDAC1 (BioGRID) [PMID 16197452, 18156491, 18172012, 22972034]; HDAC2 (BioGRID) [PMID 18156491, 18172012]; HDGF (BioGRID) [PMID 31248990]; HMGA1 (BioGRID) [PMID 35271311]; HMGB1 (BioGRID) [PMID 31248990]; HMGN2 (BioGRID) [PMID 35271311]; HMGN5 (BioGRID) [PMID 35271311]; HNRNPK (BioGRID) [PMID 31248990]; HNRNPL (BioGRID) [PMID 28611215]; HNRNPU (BioGRID) [PMID 31248990]; HORMAD2 (IntAct/BioGRID) [PMID 32296183]; HP (IntAct/BioGRID) [PMID 24981860]; HP1BP3 (BioGRID) [PMID 31248990]; HPX (IntAct/BioGRID) [PMID 24981860]; IFI16 (BioGRID) [PMID 25693804].
NSD2 interacts with IGLC1 (IntAct/BioGRID) [PMID 24981860]; ILF3 (BioGRID) [PMID 33961781]; IQGAP1 (BioGRID) [PMID 22028615]; KAT5 (BioGRID) [PMID 26822153]; KDM1A (BioGRID) [PMID 18156491]; KDM2A (BioGRID) [PMID 31248990]; KIF11 (BioGRID) [PMID 24923560]; KNOP1 (IntAct/BioGRID) [PMID 28514442, 33961781]; KRR1 (BioGRID) [PMID 33961781]; LARP4B (BioGRID) [PMID 33961781]; LCN1 (IntAct/BioGRID) [PMID 24981860]; LIN28A (IntAct/BioGRID) [PMID 33961781, 34816099]; LIN28B (BioGRID) [PMID 33961781]; LLPH (BioGRID) [PMID 33961781]; LMNA (BioGRID) [PMID 34079125]; LSM1 (BioGRID) [PMID 22939629]; LYAR (BioGRID) [PMID 33961781]; LYN (BioGRID) [PMID 34079125]; MAGEB2 (BioGRID) [PMID 33961781]; MAP1B (BioGRID) [PMID 24923560]; MDC1 (IntAct/DIP/BioGRID) [PMID 21293379, 31248990]; MDM2 (IntAct) [PMID 20195357]; MECP2 (BioGRID) [PMID 31248990]; MKI67 (BioGRID) [PMID 31248990]; MNDA (IntAct/BioGRID) [PMID 25665578].
NSD2 interacts with MTREX (BioGRID) [PMID 24923560]; MYBBP1A (BioGRID) [PMID 24923560, 33961781]; MYCBP2 (BioGRID) [PMID 24923560]; MYO1E (BioGRID) [PMID 35271311]; NCK1 (BioGRID) [PMID 35271311]; NCL (BioGRID) [PMID 31248990]; NCOA3 (BioGRID) [PMID 33589584]; NECAP1 (BioGRID) [PMID 35271311]; NEIL1 (BioGRID) [PMID 33961781]; NHP2 (BioGRID) [PMID 31248990]; NLRC5 (BioGRID) [PMID 35230972]; NOP53 (IntAct/BioGRID) [PMID 28514442, 33961781]; NPM1 (BioGRID) [PMID 31248990, 33961781, 35271311]; NPM3 (BioGRID) [PMID 33961781]; NUCKS1 (BioGRID) [PMID 31248990, 35271311]; NUMA1 (BioGRID) [PMID 31248990, 35271311]; NUP43 (BioGRID) [PMID 37689310]; OASL (BioGRID) [PMID 33961781]; ORC2 (BioGRID) [PMID 31248990]; ORM1 (IntAct/BioGRID) [PMID 24981860]; PARP1 (BioGRID) [PMID 31248990, 34079125, 35013556, 35271311]; PCBP1 (BioGRID) [PMID 31248990]; PCNA (BioGRID) [PMID 26771714]; PCNP (BioGRID) [PMID 31248990]; PFKFB2 (IntAct/BioGRID) [PMID 24981860].
NSD2 interacts with PLEC (BioGRID) [PMID 24923560]; PLEKHF2 (IntAct/BioGRID) [PMID 32296183]; PNMA8A (BioGRID) [PMID 33961781]; POLR1G (BioGRID) [PMID 34079125]; PPIA (BioGRID) [PMID 31248990]; PRDM5 (IntAct/BioGRID) [PMID 28514442, 33961781]; PRDX1 (BioGRID) [PMID 31248990]; PRKRA (BioGRID) [PMID 33961781]; PRPSAP2 (BioGRID) [PMID 24923560]; PRR11 (IntAct/BioGRID) [PMID 26186194, 28514442, 33961781]; PRR4 (IntAct/BioGRID) [PMID 24981860]; PTEN (BioGRID) [PMID 31217297]; PTPN13 (BioGRID) [PMID 24923560]; RARA (BioGRID) [PMID 31248990, 33961781, 35271311]; RBM10 (BioGRID) [PMID 24923560]; RBM4B (BioGRID) [PMID 26186194, 33961781]; RBMX2 (BioGRID) [PMID 33961781]; REXO4 (BioGRID) [PMID 33961781]; RNF151 (BioGRID) [PMID 33961781]; RPL11 (BioGRID) [PMID 33961781]; RPL13 (BioGRID) [PMID 33961781]; RPL14 (IntAct/BioGRID) [PMID 26186194, 28514442, 33961781]; RPL15 (BioGRID) [PMID 31248990]; RPL17 (BioGRID) [PMID 33961781]; RPL19 (BioGRID) [PMID 33961781].
NSD2 interacts with RPL23A (BioGRID) [PMID 33961781]; RPL23AP32 (BioGRID) [PMID 33961781]; RPL24 (BioGRID) [PMID 31248990]; RPL26 (BioGRID) [PMID 33961781]; RPL28 (IntAct/BioGRID) [PMID 28514442, 33961781]; RPL29 (BioGRID) [PMID 31248990]; RPL3 (BioGRID) [PMID 33961781]; RPL30 (IntAct/BioGRID) [PMID 28514442, 31248990, 33961781]; RPL31 (BioGRID) [PMID 34079125]; RPL32 (BioGRID) [PMID 31248990]; RPL36 (BioGRID) [PMID 33961781]; RPL37A (IntAct/BioGRID) [PMID 28514442, 33961781]; RPL4 (BioGRID) [PMID 33961781]; RPL6 (BioGRID) [PMID 24923560, 31248990]; RPL7A (BioGRID) [PMID 33961781]; RPL8 (IntAct/BioGRID) [PMID 26186194, 28514442, 33961781]; RPLP0 (BioGRID) [PMID 24923560, 33961781]; RPS10 (BioGRID) [PMID 33961781]; RPS16 (BioGRID) [PMID 35271311]; RPS19 (BioGRID) [PMID 33961781]; RPS2 (BioGRID) [PMID 33961781]; RPS26 (BioGRID) [PMID 31248990]; RPS27A (BioGRID) [PMID 31248990]; RPS3A (BioGRID) [PMID 33961781]; RPS6 (BioGRID) [PMID 34079125].
NSD2 interacts with RPS8 (BioGRID) [PMID 31248990]; RPS9 (BioGRID) [PMID 33961781]; RRP8 (IntAct/BioGRID) [PMID 28514442, 33961781]; RSL1D1 (BioGRID) [PMID 33961781]; S100A9 (IntAct) [PMID 24981860]; SAP30BP (BioGRID) [PMID 31248990]; SCML2 (BioGRID) [PMID 31248990]; SERPINA1 (IntAct/BioGRID) [PMID 24981860]; SERPINA3 (IntAct/BioGRID) [PMID 24981860]; SF3B2 (BioGRID) [PMID 31248990]; SIN3A (BioGRID) [PMID 18156491]; SIN3B (BioGRID) [PMID 16197452]; SIRT7 (BioGRID) [PMID 22586326]; SMARCA5 (BioGRID) [PMID 31248990]; SMN1 (BioGRID) [PMID 24923560]; SMN2 (BioGRID) [PMID 24923560]; SNRNP40 (BioGRID) [PMID 37689310]; SORT1 (IntAct/BioGRID) [PMID 24981860]; SRP14 (BioGRID) [PMID 33961781]; SRPK3 (BioGRID) [PMID 33961781]; SRSF4 (BioGRID) [PMID 33961781]; SRSF5 (BioGRID) [PMID 33961781]; SRSF6 (BioGRID) [PMID 33961781]; STATH (IntAct/BioGRID) [PMID 24981860]; STAU1 (BioGRID) [PMID 30948266].
NSD2 interacts with STEEP1 (BioGRID) [PMID 31248990]; SUB1 (BioGRID) [PMID 31248990]; SURF6 (BioGRID) [PMID 33961781]; TAF12 (BioGRID) [PMID 35271311]; TAGLN2 (BioGRID) [PMID 31248990]; TCOF1 (BioGRID) [PMID 31248990]; TERF2IP (BioGRID) [PMID 34079125]; TF (IntAct/BioGRID) [PMID 24981860]; THRAP3 (BioGRID) [PMID 24923560]; TIAM1 (BioGRID) [PMID 22028615]; TIPARP (BioGRID) [PMID 35439318]; TLK2 (IntAct) [PMID 33323470]; TMPO (BioGRID) [PMID 31248990]; TOP1 (BioGRID) [PMID 31248990]; TOP2A (BioGRID) [PMID 31248990]; TOP3B (BioGRID) [PMID 35748872]; TOX4 (BioGRID) [PMID 31248990]; TP53 (BioGRID) [PMID 27249653, 30013191]; TPR (BioGRID) [PMID 31248990]; TPX2 (BioGRID) [PMID 31248990]; TRIM25 (BioGRID) [PMID 29117863]; TRIM28 (BioGRID) [PMID 22972034, 31248990]; TRIM67 (BioGRID) [PMID 36215168]; TRIR (BioGRID) [PMID 31248990]; UTP23 (BioGRID) [PMID 33961781].
NSD2 interacts with VIRMA (BioGRID) [PMID 29507755]; WDR46 (BioGRID) [PMID 28514442, 33961781]; WDR77 (BioGRID) [PMID 24923560]; YBX1 (BioGRID) [PMID 33961781]; ZBTB2 (BioGRID) [PMID 33301849]; ZBTB33 (BioGRID) [PMID 31248990]; ZBTB47 (BioGRID) [PMID 33961781]; ZC3H3 (BioGRID) [PMID 26186194, 33961781]; ZC3HAV1 (IntAct/BioGRID) [PMID 28514442, 33961781]; ZNF2 (IntAct/BioGRID) [PMID 28514442, 33961781]; ZNF280C (BioGRID) [PMID 31248990]; ZNF330 (BioGRID) [PMID 34079125]; ZNF467 (BioGRID) [PMID 33961781]; ZNF512B (BioGRID) [PMID 31248990]; ZNF593 (BioGRID) [PMID 31248990]; ZNF668 (BioGRID) [PMID 33961781]; ZNF692 (IntAct/BioGRID) [PMID 28514442, 33961781].